# miR-148-3p/152-3p (seed CAGUGCA)

Organism: Homo sapiens
Source: TargetScanHuman 8.0
Method: default predictions from seed matches in 3' UTRs; a lower score predicts stronger repression

Members: hsa-miR-148a-3p UCAGUGCACUACAGAACUUUGU; hsa-miR-148b-3p UCAGUGCAUCACAGAACUUUGU; hsa-miR-152-3p UCAGUGCAUGACAGAACUUGG

Cumulative weighted context++ score -0.4 or lower (177):
PTPRA, AHDC1, SNX3, ELAVL4, SPRYD7, SNX27, STX3, CCT6A, PIGA, PNRC2, OTX2, POU3F2, SLC2A1, SMS, FEZ2, LINC02860, BARHL2, GLRX5, RGMA, ATP2B4, CAND1, CNTN4, KAT7, MXD1, MITF,
SOS2, USP33, ITGA11, USP48, HOXC8, NRP1, SMIM12, FAM168B, KLF5, GADD45A, OSBPL11, UGT8, WDR20, XPO4, DNMT1, TMEM170A, TGFA, MACIR, PNPLA6, CLCN6, PPP6R1, KIAA0232, INHBB, ITGA9, ZNF274,
RPS6KA5, EIF4E3, ABL2, LRP2, SGMS1, CCDC6, BICC1, ROCK1, BHLHE41, NDP, MAP3K9, CCDC144A, LDLR, CABP7, MDFIC, FAM81A, MIER1, MACROH2A1, NCKIPSD, PTEN, MAF, TMEM52B, SESTD1, DOCK6, ZNF618,
MMP15, PLAA, SAMTOR, DYNLL2, MARCHF3, ERRFI1, CDK19, PDIA3, YPEL3, CHST1, CPT1A, RAB34, CDK5R1, NR2C2AP, NPEPL1, SOS1, WDR47, ADAMTS5, LIPA, MEOX2, GPATCH8, AGFG1, ROBO1, AC135178.1, DDX6,
MIGA2, CDC14A, TMEM266, MRAS, MMD, NPTX1, TMED7, HLA-DQB2, VMP1, PRNP, FBXO28, AGO4, BTBD3, ST8SIA3, ERBB3, DIPK2A, B4GALT6, ZDHHC7, PPP1R10, S1PR1, CUL5, KLF6, TNRC6A, ARK2N, SKP1,
PHAX, TMEM54, RTN4, C1GALT1, TNRC6C, B4GALT5, HOMER1, DDAH1, NRAS, TMSB4X, KCNJ6, QKI, GTF2H1, SZRD1, MAFB, ADGRB3, ARL8B, UBE2D1, JMY, DCP2, ARRDC3, EOGT, PBXIP1, SRSF11, SNAP91,
OBI1, BTAF1, ATP6AP2, CDH7, ABCD3, CYB5R4, ABCB7, LYSMD2, MTF1, UBAP2L, FXR1, NOG, MTMR9, NPTN, UCP3, MTMR14, NEURL4, SLC25A44, USP6, TRAK2, ARFIP1, SNN, MDM4, GAP43, CTSA,
INO80, ELF5

Score from -0.4 to -0.2 (378):
MCM3AP, LINC02898, ZNF821, CDKN1B, PLPP3, CEBPG, DYRK1A, MLEC, ETV3, MTMR10, PAG1, MMS19, ITGB8, SYT1, MDGA2, LIN28A, CLOCK, TEK, ROBO2, UHMK1, RLIM, ASPH, NFYA, KLF4, SOCS3,
AKAP1, STXBP5, STK38L, SIRT7, ARPP19, PRR15, TBC1D5, WASHC2C, MAF1, ELAPOR2, PITPNM2, DRGX, RAB12, ST18, DLG2, MAP2K1, SLC71A2, ESCO1, CYTH3, LIN28B, FAM21D, MTMR1, MARCHF2, NOL4, STRADB,
TNFRSF1B, PHACTR2, TUBB6, HIF1AN, MOB1B, ADAM17, FAM234A, PDK4, CTTNBP2NL, PWWP3B, RALBP1, KLHL5, ZBTB18, MPPED2, UNC79, CSF1, SPIRE1, CERS5, RNF38, LMAN1, BCL7B, TFDP2, CAPRIN1, SLC16A6, SMAD5,
COL2A1, STT3A, BMP3, GRID2, AMMECR1, EGR3, CANX, NRARP, MOSPD1, CNOT7, BCL7A, PPARGC1A, MAFG, NECTIN1, NAT14, ZDHHC17, SLC13A2, ELAVL2, CDK8, RASAL1, RAB39B, CNR1, FBXO33, SH2B3, TBPL1,
CLVS2, DUSP1, BAZ2B, STX11, LBR, NCEH1, SGCB, AGO1, LMTK2, LTBP1, SFMBT1, RSBN1L, PIGG, CAMSAP2, SYNJ1, CDH20, ULK3, HSPA4L, ARHGAP21, MLLT6, SBF2, DENND4C, FBN3, PHF20, YTHDC2,
PHF24, PIK3CA, MOSMO, DMPK, TGIF2, RALY, USP38, BACH2, CCDC85A, PHAF1, ATXN1, COL4A1, C6orf62, UBE2W, COL6A3, PPP1R12A, HMGB3, KCNQ4, ESR1, TBC1D8, PPP1R7, MNT, ADAM10, TAF1D, MSI2,
ALCAM, ARHGEF12, AP4E1, SNX2, CALR, ABCB10, BBX, ZNF804A, TERF2, PPARD, PAN3, ADAMTS15, EML6, SULF1, HECW2, UBA6, SERBP1, MBOAT2, SESN2, DMXL1, DNAJB12, CASZ1, WAPL, CDK6, STX6,
TMEM63B, AP1G1, ADGRF5, UBE4B, ATG4D, PRKAG2, CDK14, PI4KA, KDM2B, ZCCHC2, KPNA4, EPAS1, ORMDL1, ZBTB8A, FNBP1L, TENT2, FAM43A, MAP3K4, PIK3R3, TIGD5, PIK3C2A, HLA-DQB1, E2F7, GJD2, JARID2,
USP47, LAMA4, SECISBP2L, ITGA5, HMGA2, PDE5A, HSP90B1, NEUROD1, OTUD4, MTSS2, MTMR12, C5orf24, DYRK1B, PNPLA2, ABCA1, TMSB10, RICTOR, PRKAA1, EPS15, GAPVD1, FAM161A, HLF, KIT, PTPN14, ITPK1,
IL6ST, F3, LRCH1, PPP1CB, UBE2D3, GMFB, ARFGEF1, UBXN1, LRFN1, TRPS1, BCL2L2, PTGR3, DUSP16, ZDHHC23, AC068987.1, PRRG1, CDC25B, E2F3, TMEM9B, ATP8A1, DHRS13, RBM24, NAP1L1, KIAA1549, ACVR1,
NR2E1, ZBED4, MGAT5, SSR1, TEAD1, PAQR9, MAX, ZNF784, EGFR, RUBCN, RNF44, PCYT1B, KPNA1, RORB, RAB24, LINC01619, NOVA1, SKIDA1, EPN2, FOXF1, MTCL1, FMR1, ATXN7L1, LRP4, LNPEP,
SOX5, AQP11, USP4, TCF4, CHD1, RAB14, DCUN1D4, SLC7A5, AC140061.12, GPM6A, CS, FLJ00418, ZNF217, LRRC41, CCDC71, CERS6, ZC3H12C, GDF6, DNAJB4, CPEB4, WNT10B, EMX2, SLF2, CAV2, CHMP4B,
CAMK2A, ZNRF1, GPCPD1, RELCH, MLLT10, NHS, SRPK2, MYBL1, NAA15, DSTYK, CEP55, BRPF1, ASPNAT, FAM184A, DLL4, PDE4D, LEPROTL1, STARD13, JPH3, TMEM121B, OSTF1, ATP2A2, PDE7A, PRICKLE2, PSEN1,
DMRTA2, SIK1, PTGES3, LYRM2, VSNL1, RASSF8, PDE4B, FBXL19, FOXK2, TFRC, ADCY2, RC3H1, PRDM15, ADAMTS18, TAF4, ERLIN1, ITSN2, PTPRM, FBN1, TET2, ESRRG, TGFB2, WASHC2A, TSPAN18, RNPEPL1,
VASH2, TANC1, LYSMD3, SIX4, TXNIP, GAS1, MED12L, LCOR, TAF4B, CEP63, CHD7, ARL6IP1, DEDD, EYA3, PPFIA2, KDM7A, ANKRD13A, ZFPM2, KCND3, SLC24A4, EFNB2, GPR137C, EDNRA, STOX2, ATP11A,
WASL, SYT2, ATP7A

Score weaker than -0.2, or not scored (246):
PHF3 GSR CNNM2 AGO3 ZNF268 FBXO11 VSIG10 EPB41L1 KDM5A LONRF3 SNX17 PRR5L USP32 MOGS TTBK2 OXSR1 VCF2 PHIP NUP43 NOL4L ATXN3 SLC2A14 PICALM RP11-1055B8.7 PPP1R9B
PTCD3 ARHGAP20 FIGN SMURF2 GGA2 ZFYVE26 KCNH1 SMAD2 MED1 ADAMTS19 SERPINE1 MAP1B ETV5 RYBP GRAMD1B BCLAF3 NFAT5 BCL2L13 TMEM127 UBE3B FUT9 SLC43A2 ARID3A CCNK TGFBRAP1
MECP2 NCS1 RAB10 NLK RAI14 CEP72 TMEM11 NCOA1 SCN8A TBL1XR1 HAUS5 NOVA2 DGCR8 BNIP2 TSPAN31 ADAM22 SBNO1 LRP8 UBN2 DUSP8 NSD1 ZFHX3 SH3PXD2A BEST1 CBX5
GPR180 RPUSD1 SLC24A2 SLC30A9 CTD-2140B24.4 DNAJC16 TOMM70 ZDHHC2 EXTL3 SLC5A3 AC012215.1 DYRK2 WNT1 SPRY3 MAP4K2 IPO5 RCC2 ARAP2 UNC5D KLC2 CFL2 ENTPD5 PREX1 SOX11 AMER1
SESN3 VAV2 COG5 SMARCD1 IL18BP INSIG2 GRIN2B CNIH4 DPP9 MTA2 MGLL NFE2L1 BNIP5 DSC2 FLOT2 SCML2 NSD2 DCP1A PCYT2 ANKRD52 ETNK1 TXLNG CCNA2 PPP1R3B SLC2A3
ZBTB16 SYNCRIP RMND5A ZBTB20 BAZ2A FANCA LGALS8 SUGT1 SOBP SNRK TSPYL1 KMT2A TNRC6B SLC7A11 MOCOS DICER1 ETV1 SSBP3 SLC35F1 NCKAP1 KIAA1217 UGCG NUDT3 PTPRD JMJD1C
MYO9A ARHGEF17 B4GALT2 TTC38 NCAM1 KANSL1 CAMKK1 SPIN1 PPARGC1B ISM1 CHRNB2 NUFIP2 CADM1 NRDC C1orf50 ELMO1 RBFOX2 RXRA TNPO1 IL15 CSNK2A1 TIMM8A RFX7 ARF4 FMNL3
BCL2L11 RUNX1T1 NCOR1 FCHSD1 PODXL FUBP1 TRIP12 KDM6B GATAD2B HIPK3 IGF1 EPHA8 DCUN1D3 CNOT6 ATG14 CHD9 DNAJC18 NFIX ACHE HDGF NEURL1B KLHL18 PPP1R9A TMEM164 ZBTB7A
CBLB USP37 FOSB MGAT4A DLL1 MRPS10 MET LIMD2 TENT5A MAP3K2 GRIN2A MRPS25 TSPOAP1 CDK13 FRYL CAST KCNN3 SMIM17 ZNF704 DPYSL5 PATL1 POU4F2 MPP2 RORA PLA2G15
ING2 C1orf35 VCF1 ACVR2B FGF2 CLCN3 CPD NGLY1 SLC45A3 GABRA1 AJUBA ANK2 SNPH BRWD3 PPP2R5E RAB35 YWHAB SLITRK3 MMP19 SH3KBP1 SPTY2D1
